vacuolar proton-transporting V-type ATPase complex assembly
Bos taurus, Gene Ontology annotations

The aggregation, arrangement and bonding together of a vacuolar proton-transporting V-type ATPase complex, proton-transporting two-sector ATPase complex that couples ATP hydrolysis to the transport of protons across the vacuolar membrane.

Identifier: GO:0070072
Parent terms: is a proton-transporting V-type ATPase complex assembly
Aspect: biological process
Evidence codes: IBA biological aspect of ancestor; IEA electronic annotation; ISS sequence or structural similarity

Genes annotated directly (3):
- ATP6V1B1 (ATPase H+ transporting V1 subunit B1): involved in, ISS
- DMXL1 (Dmx like 1): involved in, IBA
- VMA21 (vacuolar ATPase assembly factor VMA21): involved in, IEA; IBA

Genes annotated directly: involved in, IEA (5):
ALDOB, LOC614882, TM9SF4, VMA12, VMA22
